MP_PULMONARY_ARTERY_HYPOPLASIA
Mus musculus, MSigDB 2026.2.Mm, Mammalian Phenotype Ontology

decrease in the number of normal cells in normal arrangement in the pulmonary artery, typically resulting in decreased size

Exact source: MP:0010460

Members (11):
Dnah11, Wnt5a, Lama5, Epas1, Tbc1d32, Gja5, Bmp10, Kif7, Tgfb2, Cplane1, Dnah5
